Regulator: Egr3 (early growth response 3)
Species: Mus musculus
Database: RegNetwork

Targets (4):
Fasl, Spint1, Gdnf, Ctsl
